Organism: Homo sapiens
Source: Human Reference Atlas ASCT+B tables
Organ: large intestine
References: PMID:7495755; https://doi.org/10.1093/intimm/7.9.1473

Gene markers (6):
- CD7 (CD7 molecule)
- CD8A (CD8 subunit alpha)
- CD3-TCR
- CD2 (CD2 molecule)
- CD5 (CD5 molecule)
- CD3

Protein markers (6):
- CD2 (CD2 molecule)
- CD3
- CD5 (CD5 molecule)
- CD7 (CD7 molecule)
- CD8A (CD8 subunit alpha)
- TCR alpha/beta

Cell type: surface intraepithelial CD8+ alpha alpha positive alpha/beta lymphocyte, large intestine
Located in: lymphocyte
